Organism: Caenorhabditis elegans
Source: WormEnrichr library KEGG 2019
Set type: genes taking part in a curated pathway

Genes (16):
apn-1, crn-1, exo-3, lig-1, nth-1, parp-1, parp-2, pcn-1, pold-1, pold-2, pole-1, pole-2, pole-3, pole-4, R04F11.3, ung-1

Gene list: Base excision repair
